Transcription factor: RHOXF1 (Rhox homeobox family member 1)
Species: Homo sapiens
Database: ChEA3, Enrichr query co-occurrence library
Content: the 300 genes that most often appear with the factor in gene lists submitted for enrichment analysis

Co-occurring genes (299):
FOS CXCL10 EGR2 IL6 ATF3 PITX1 MAOB PTGS2 NLGN1 CXXC1 EGR3 KLF4 EGR1 ANGPTL4 FOSB TENM2 ARNT2 HOXC12 ADAMTS1 DCX KIT CES1 CNTNAP2 HAS3 ZBTB16
TMEM255A EEF1A2 TXNIP MEST CEMIP TDO2 RGN SGK3 MAOA APOD OXTR PLAUR CST1 LEP PTP4A3 MYBL1 PSMA7 AMPD1 ACTG2 MLF2 DMRT2 NPTX2 H1-3 RASD1 SYT13
CPAMD8 ELF5 PAMR1 POSTN LHX2 MMP9 NAP1L2 HSD11B1 PTCHD1 ADRB2 APCDD1 NMNAT2 ASIC2 NR3C2 DUSP6 ENTHD1 SELENOP NEURL1 CBLN2 DGAT2 BMP2 FMO4 DMD CHRDL1 FGFBP2
RGS2 CXCL13 CTTNBP2 TSPAN7 GPC3 SLC16A3 KCNE4 COMP HOXA5 GAS2 PRAME TP63 TCN1 CITED1 LGALS12 CRHBP KCNE1 CADPS LEF1 SLC16A6 PPP1R1A GRIK1 ADH7 MNX1 KRT19
RAB3C ID4 IGFL2 WT1 DAPL1 CD36 GRM8 MYOM2 NPRL3 PENK BHLHE40 EFEMP1 FOXA1 NDNF FAM3B KIF26B PI15 TGFBR3 ADM MMP10 PFKFB1 RASL10A OSER1 GJB2 PHYHIP
HOXC13 ALDH1A3 EDN2 E2F8 COL12A1 MMP13 MMP3 NTRK2 VCAN GPRC5A CFAP45 CRISPLD1 CDKN2A CXCL11 PTN TFPI2 PPP1R14A NPY5R EBF1 SNTG2 LGR6 RYR3 CLCA4 MFAP2 BRCA2
RET MMP12 CAPN6 TSPAN8 MEOX1 SSTR1 SGCG ABI3BP SLC25A27 FN1 NR5A1 PTX3 PLAC1 GPRASP1 FABP7 MMP1 ADORA2A NECTIN4 BCAS1 CCN1 JAKMIP1 CXCL3 CLGN CNN1 GABRE
KCNH8 TREM1 ENTREP1 CHST6 NUDT9P1 PACSIN1 NMUR1 FGFBP1 SAA4 GLDN GPX3 MUCL1 CFHR3 TFPI P2RY12 CNTN1 CLSPN NPW CHST9 ELF3 PIGR AGTR1 MELTF EN2 LUZP2
SCRG1 PTH1R MYH1 LRRN3 PDZD2 DUSP12 IL17B S100P PLPPR3 MUC15 HOOK1 PPARG ACAN PDLIM3 RFX6 SOX9 PDE8B HOXC10 MAMDC2 ETV7 IFI6 TESC TNFSF4 DPT KCNB1
FGF13 ANXA3 SAA1 RIC3 EPYC COL1A1 CTSG GHR MATN2 TMEM178A CIDEA ALDH1A1 ESM1 ACVR1C PLPP3 TNFRSF9 PDK4 HSD17B2 COL4A6 BGN TMEM47 MRPL36 OTX1 CNTNAP3 F12
EDNRB NELL2 PLEKHH2 FBXL16 LAMP5 DIAPH3 HBD STAB2 MYEOV PID1 LEPR C1QTNF7 PXDN THRSP PDGFD RORA TMPRSS4 AKR1B1 SRPX SOCS2 PRR15L KRT14 HAPLN1 OLFM4 SIM2
PLA2G10 TRPA1 NNAT SLC35F3 ARHGEF7 THPO MEOX2 MATN3 CTHRC1 UGT2B4 NLGN4X MYRFL HES6 CLDN19 DQX1 RBMS3 TNMD RSAD2 POU4F1 PI16 TINCR RAMP1 SEMA6D PTGIS
